Kinase: PINK1 (PTEN induced kinase 1)
Organism: Homo sapiens
Source: KEA3, The Kinase Library library
Content: substrates predicted from peptide-array kinase motifs

Predicted substrates (829):
ABCA2, ABHD11, ABI1, ABL1, ABRA, ABRAXAS1, ACBD5, ACIN1, ACTN1, ACTN4, ADA, ADAM15, ADGRL2, AFAP1L1, AFDN, AFF4, AFTPH, AHDC1, AHNAK, AJM1, AK7, AKAP13, AKAP8, AKAP9, ALG1,
ALK, ALKBH5, ALOX5, ALYREF, ANAPC4, ANK2, ANKRD11, ANKRD26, ANKRD6, ANLN, APC, APPL1, APPL2, ARFGEF1, ARHGAP21, ARHGAP31, ARHGAP35, ARHGAP45, ARHGEF17, ARHGEF2, ARHGEF26, ARHGEF7, ARPC5L, ARVCF, ASH1L,
ASMTL, ASXL2, ATAD2B, ATF6, ATG5, ATG9A, ATL3, ATP2A1, ATP2C1, ATP8B1, ATP8B2, ATRX, AXL, BACE1, BACH2, BAG6, BAIAP2L2, BANP, BAP1, BAZ1A, BBC3, BCAS3, BCL11B, BCLAF1, BCS1L,
BECN1, BEGAIN, BEST3, BICC1, BIN2, BNC2, BNIP3, BOP1, BPTF, BRCA1, BRCA2, BRD8, BRIP1, BRME1, BSDC1, BUD13, C2CD4C, CAD, CADM1, CAMSAP3, CANX, CARHSP1, CARMIL1, CASP7, CASP8AP2,
CASR, CBARP, CBL, CCDC124, CCDC50, CCDC86, CCDC88A, CCDC97, CCNT1, CCSER2, CD28, CD7, CDC20, CDC23, CDC25B, CDC40, CDC6, CDC7, CDCA7L, CDCA8, CDK11A, CDK11B, CDK12, CDK5R1, CDKL5,
CDKN1A, CDKN2AIP, CDR2L, CENPC, CENPF, CENPL, CEP131, CEP152, CEP164, CEP170, CEP57, CEP68, CHAMP1, CHD1, CHD2, CHD7, CHFR, CHRNB1, CIAO3, CIPC, CKM, CKMT1A, CKMT1B, CLASRP, CLIP1,
CLK1, CLK4, CLSPN, CNKSR3, CNNM1, CNOT12, CNP, COBLL1, COQ9, CRACR2B, CRAMP1, CRIP2, CRTC2, CRYBG3, CSF2RB, CTNNA1, CTNNBL1, CWC22, CWF19L2, CXADR, CYTH3, DARS1, DAXX, DCAF1, DCAF5,
DCK, DCLRE1A, DDX21, DDX27, DDX5, DDX52, DDX54, DGKD, DLG5, DLGAP1, DLGAP4, DLGAP5, DNMT1, DOCK5, DOK3, DPF2, DPM1, DPP9, DPYSL3, DUSP5, DYNC1LI1, DYNC1LI2, DYNC2I1, EDC3, EDC4,
EFR3A, EFR3B, EHBP1, EIF2B3, EIF4B, EIF4E2, EIF4EBP1, ELAVL1, ELAVL2, ELAVL4, ELMO1, EMD, EPB41L4A, EPN3, EPS15L1, EPS8L1, ERBB3, ERBIN, ERC2, ESCO2, ESPNL, ETAA1, EXOC5, EYA3, EZH2,
FAM117A, FAM171B, FANCD2, FARP1, FARP2, FAT4, FBXO28, FBXO42, FBXO6, FCGR2A, FHIP2A, FHOD1, FKBPL, FLI1, FLNB, FLVCR2, FMN1, FOSL1, FOXJ2, FOXM1, FOXO3, FRK, FRMD4A, FRS2, FXR1,
FYRD1, FZD2, FZR1, GAB1, GABPA, GAK, GAN, GAREM1, GART, GCC2, GDAP1, GEMIN7, GEMIN8, GGA3, GJB1, GLI1, GMPS, GOLGA4, GOLIM4, GON4L, GPATCH2L, GPATCH8, GPR37, GREB1, GRIP2,
GRIPAP1, GSE1, GSK3A, GSK3B, GTF3C1, HADHA, HASPIN, HAUS6, HCFC1, HDGF, HERC1, HERC2, HEXIM2, HGS, HIPK2, HJURP, HMBOX1, HNRNPA0, HNRNPA2B1, HNRNPK, HNRNPUL2, HOOK2, HOXA10, HPS3, HPSE,
HS1BP3, HSD17B4, HSP90AA1, HSP90AB1, ICE1, IFT54, IKBKB, IL6ST, IMMT, INCA1, INCENP, INTS10, INTS3, IPO4, IRF2BP2, IRF9, IRS1, IRS2, ISCU, ITGB2, ITGB7, JAK2, JMJD1C, JPT1, KATNB1,
KAZN, KCNB2, KCND3, KCNJ2, KCNK5, KCNQ1, KCNQ5, KCTD3, KDM1A, KDM5C, KDR, KHSRP, KIAA1217, KIDINS220, KIF26A, KIF2C, KLC2, KLC3, KMT2B, KMT2D, LAD1, LARP1, LARP1B, LEMD2, LHX3,
LIG1, LIMA1, LIMCH1, LIN9, LMBR1, LMNA, LRRC8A, LRWD1, LSR, LUC7L, LYSMD1, MACF1, MAGI1, MAP1A, MAP1S, MAP2K1, MAP2K3, MAP3K11, MAP3K20, MAP4, MAP7, MAP7D1, MAPK1, MAPK3, MAPK7,
MAPK8IP1, MAPK9, MAPRE1, MARK1, MARK2, MARK3, MARK4, MAST2, MASTL, MCM2, MCM3AP, MCM4, MCMBP, MCRS1, MDC1, MED13, MELK, MEPCE, MERTK, METTL3, MEX3C, MEX3D, MFF, MFSD6, MIA3,
MICAL3, MIEF1, MINDY1, MIS18BP1, MKI67, MLXIP, MME, MRPL14, MRPL22, MS4A1, MSX2, MTA3, MTF2, MTMR9, MTX3, MYBBP1A, MYBL2, MYCT1, MYH1, MYH2, MYH4, MYH8, MYL9, MYO3A, MYO7B,
MYO9A, MYOD1, MYOM3, NAA30, NAP1L1, NAT2, NAV1, NAV3, NCAPD2, NCAPG2, NCOA2, NCOA5, NCOR2, NCS1, NDRG1, NDUFB10, NDUFS2, NDUFS6, NECTIN4, NEDD4L, NEK4, NELFE, NF1, NFKBIB, NHS,
NHSL2, NIBAN1, NIN, NIPBL, NKX3-2, NOL4, NOLC1, NPAT, NPM1, NSD2, NUMA1, NUP98, NUSAP1, OCIAD1, OGG1, ORAI1, ORC1, ORC2, ORC6, OSBPL6, OTUD5, P2RY1, PACSIN2, PADI2, PAFAH1B1,
PAICS, PALB2, PARD3, PARP14, PARP4, PATJ, PAXX, PBRM1, PCBP1, PCBP2, PCF11, PCM1, PCNT, PDAP1, PDE4DIP, PDS5B, PDZD4, PEAR1, PFAS, PHF3, PHF8, PHKA1, PHLDB2, PHLDB3, PHLPP1,
PHLPP2, PIK3C2A, PIK3C3, PIK3R1, PIMREG, PINK1, PIP5K1C, PISD, PKN2, PKP2, PLCG1, PLCL2, PLEC, PLEKHA6, PLEKHG1, PLEKHG4, PLEKHG6, PLEKHO1, PLEKHO2, POGLUT1, POGZ, POLR1F, POLR1G, PPARD, PPFIBP1,
PPP1R18, PPP1R1A, PPP1R8, PPP4R2, PPP4R3B, PPRC1, PRAG1, PRDX1, PRDX2, PRKAB1, PRKAG2, PRKCD, PRKCE, PRKDC, PRMT5, PRP4K, PRR14, PRR5, PRRC2B, PRRT4, PRUNE2, PSD2, PSIP1, PTBP3, PTDSS1,
PTEN, PTH1R, PTPN13, PTPN23, PTTG1IP, PUM1, QSER1, RAB11FIP2, RAB11FIP5, RAD18, RAD21, RAD54L, RAI1, RANBP17, RAPGEF2, RASAL2, RASAL3, RASIP1, RB1, RBBP6, RBL1, RBL2, RBM12B, RBM14, RBM15,
RBM15B, RBM25, RBM39, RBM6, RBMX, RECQL, RFTN2, RGS13, RGS3, RHPN2, RICTOR, RIF1, RIN2, RIOX1, RIPK2, RNPS1, RPAIN, RPL18, RPRD1B, RPS12, RPS29, RPS6KB1, RRN3, RRP15, RSRC1,
RUNDC1, SACK1B, SAP130, SATB1, SATB2, SCAF1, SCAF11, SCG2, SCML2, SCN5A, SCN9A, SCRIB, SDCCAG8, SENP6, SERBP1, SESN2, SET, SETBP1, SETD1B, SFPQ, SH3BP2, SHROOM1, SHROOM3, SIPA1L1, SIPA1L2,
SIRT1, SKA3, SLAIN2, SLC12A7, SLC18A2, SLC2A1, SLC44A2, SLC4A1AP, SLC4A2, SLC7A6, SLK, SLX9, SMARCAL1, SMARCC1, SMPD4, SNRK, SNRNP70, SNX15, SNX9, SOCS6, SON, SOX18, SP3, SPAG1, SPAG5,
SPATA2, SPEN, SPIRE1, SPIRE2, SRGAP1, SRGAP2, SRGAP2B, SRPK1, SRPK2, SRPK3, SRRM2, SRSF10, SRSF2, SRSF7, SRSF8, STAC3, STAG1, STARD13, STAT2, STIP1, STK10, STK38, STK38L, STMN1, STRADA,
STX4, STXBP2, SUCO, SUDS3, SULT1A3, SULT1A4, SUPT16H, SUPT20H, SUPT5H, SVIL, SYDE1, SYDE2, SYMPK, SYNGR2, SYNJ1, SYNPO, SYNPO2L, TACC3, TADA2B, TAF6, TAF8, TAF9, TAF9B, TALDO1, TAP1,
TASOR, TBC1D10A, TBC1D3, TBC1D8, TBC1D9B, TCEA3, TCF7, TDRD12, TEAD3, TENM3, TET2, TFIP11, TFPT, TGFBR2, TGIF2, TH, THAP4, THEMIS, THRAP3, THSD1, TICRR, TIPIN, TJP1, TJP3, TLN1,
TLX3, TMEM134, TMEM217, TMEM237, TMPO, TNFRSF11A, TNFRSF1A, TNRC6B, TNS3, TOM1, TOM1L1, TOP2B, TP53, TP53BP1, TPD52L1, TPR, TPX2, TRA2A, TRA2B, TRIM29, TRIM41, TRIP12, TRIP4, TROAP, TRPC6,
TST, TTC7A, TTF1, TTI1, TTN, TUBA1A, TUBA1B, TUBA1C, TUT4, TYK2, U2AF2, U2SURP, UBA6, UBAP1, UBE2O, UBN1, UBN2, UBR1, UBXN7, UGDH, UNCX, UNK, USP16, USP24, USP36,
USPL1, UTP15, VAT1, VAV2, VENTX, VILL, VIPAS39, VIRMA, VPS18, VRK1, VRK2, WDHD1, WDR3, WDR33, WDR62, WDR91, XIRP2, XK, XRCC6, YBX1, YBX3, ZBTB10, ZBTB14, ZBTB9, ZC3H12D,
ZC3H13, ZC3H18, ZC3H4, ZCCHC3, ZDHHC2, ZDHHC5, ZFYVE16, ZFYVE27, ZNF106, ZNF174, ZNF185, ZNF24, ZNF263, ZNF280D, ZNF281, ZNF318, ZNF326, ZNF408, ZNF462, ZNF469, ZNF579, ZNF638, ZNF768, ZNF827, ZNF830,
ZNF837, ZRANB2, ZSCAN29, ZXDC
